positive regulation of cell size
Bos taurus, Gene Ontology annotations

Any process that increases cell size.

Identifier: GO:0045793
Synonyms: up regulation of cell size; up-regulation of cell size; upregulation of cell size
Parent terms: is a regulation of cell size
Aspect: biological process
Evidence codes: IEA electronic annotation

Genes annotated directly (1):
- EDN1 (endothelin 1): involved in, IEA
